# 3-phosphoinositide degradation

Organism: Homo sapiens
Source: HumanCyc, ConsensusPathDB

Genes (20):
PIP4P1, PIP4P2, PTEN, SACM1L, INPPL1, INPP4B, SYNJ1, INPP5F, MTMR3, SYNJ2, INPP5J, INPP5D, INPP5B, INPP5K, TPTE2, PMPCA, MTMR14, INPP5E, INPP4A, OCRL
